Organism: Homo sapiens
Source: Harmonizome dataset GeneRIF Biological Term Annotations
Set type: biological term
Association: gene-biological term associations from literature-supported statements describing functions of genes
Measurement: association by literature curation

Genes (10):
BCL2L13, SLC25A6, PPARGC1A, ADK, INS, GNRH1, SLC25A5P8, SLC25A31, NPY, SLC25A4

Gene set: ant
